Set: GOBP_DGMP_METABOLIC_PROCESS
Species: Mus musculus
Database: MSigDB 2026.2.Mm, GO biological process
Description: dGMP metabolic process
Exact source: GO:0046054

Members (12):
- Dnph1 (2'-deoxynucleoside 5'-phosphate N-hydrolase 1)
- Gda (guanine deaminase)
- Guk1 (guanylate kinase 1)
- Nt5c (5',3'-nucleotidase, cytosolic)
- Nt5c1a (5'-nucleotidase, cytosolic IA)
- Nt5c2 (5'-nucleotidase, cytosolic II)
- Nt5m (5',3'-nucleotidase, mitochondrial)
- Pnp (purine-nucleoside phosphorylase)
- Uox (urate oxidase)
- Urad (ureidoimidazoline (2-oxo-4-hydroxy-4-carboxy-5) decarboxylase)
- Urah (urate (5-hydroxyiso-) hydrolase)
- Xdh (xanthine dehydrogenase)
